FOXP4 (forkhead box P4)
Homo sapiens, ChEA3, GTEx co-expression library

Content: the 300 genes whose expression follows the factor's most closely across GTEx samples

Co-expressed genes (300):
GPRC5C, SLC4A2, XYLT2, LINC02381, TRIM50, VSIG2, CA9, PRDM16-DT, KCNE2, SLC9A4, MCIDAS, SIDT2, MUC6, CBLIF, ATP4A, PGC, ATP4B, ARSD, MUC1, MECOM, PGA4, CLIC6, LIPF, SGSM3, PALM3,
CDC50B, PGA5, CCKAR, CACFD1, TOM1L1, AKR7A3, CDC42EP1, C9orf152, ALDH1A1, PRDM16, CLDN18, VSIG1, ANXA10, PRR15L, MOGS, TMEM248, HNF1A-AS1, STARD10, PSCA, PGA3, CTSE, BAIAP2L1, LINC00261, FOXA2, TRIM74,
SULT1C5P, DAP, TMCO4, C21orf140, B4GALNT3, CYSTM1, LINC00365, CLPTM1L, ELAPOR1, CCNO, GATA5, TFF2, PDILT, SLC26A9, NCOA7-AS1, SRC, RFLNA, ZNF69, SULT1C2, KRTCAP3, FRMD1, RASEF, VWA2, MUC5AC, CXCL17,
SLC60A1, PDXDC1, GHRL, FAM174B, TM9SF3, TRIM73, SIX5, TMC4, TMEM161B, SMIM22, BACE2, HEMK1, RUSF1, FOXA3, RASSF6, GATA6-AS1, ERO1B, ADAM28, FOXP4-AS1, SEC16A, RRBP1, PIK3C2G, TMED4, CCKBR, DM1-AS,
KRTCAP2, SLC41A2, MLPH, BEND7, ATP8B1, TFF1, TMPRSS2, PCAT18, CAPN8, FMO5, COL2A1, MIPOL1, MMP15, TMEM92, SLC38A10, ERLN, SRPRA, BET1L, CTBP2, ARHGEF28, IGFBP2, BLOC1S2, PSKH1, OSBPL7, VPS37C,
TMEM238L, CAPN9, RAB17, MAP3K21, GKN1, C11orf52, ESRRG, PIGO, FAM3B, CHIA, INO80E, DENND10, KLHDC2, A4GNT, SHROOM3, ARFIP2, GKN2, PLPP5, NSUN5P1, SYNPR-AS1, NLRP9, LSR, TTC17, UBA3, PTTG1IP,
AAMP, RFX6, PDIA5, GULP1, PLXNB2, LRP5, SMPDL3B, FER1L4, MAP1LC3B, PGAP6, CDK5RAP3, CREB3L1, SCMH1, FARP1, ARFGAP3, ACADL, PRSS16, ZFPM1, CYTH2, TMEM214, TOX3, MYH13, PPP2CA, DCK, DNAJC10,
UNC50, GOLGB1, GORASP1, PRKAB1, CORO1B, CRACR2B, VTA1, FOXA1, KDELR1, AGR2, EEF1AKMT3, HDLBP, FER1L6, SYVN1, GPER1, GCNT4, TMED6, IQGAP2, ZBTB42, MARVELD2, AP1M2, RAB7A, GSK3B, BRD2, SLC39A7,
KCNQ1, PHF1, SLC25A38, LINC01594, PIP4K2C, SLC9A2, BCAM, CRKL, KRT18, SLC26A6, GFPT1, GAK, ERGIC3, SH3YL1, RBL2, C1orf210, POFUT2, LRRC14, GMDS, CYP2S1, TMEM51, UBQLN2, IGF1R, HERPUD1, LRRC75B,
NAGLU, FMOD, STX6, SPAST, PABPC1L, SIRPA, DGKD, RGL3, BID, ASXL3, JMJD8, HYI, PLEKHH3, GATAD1, SEC63, METTL25B, ARHGEF16, INIP, SLC25A21-AS1, COMMD9, FMO6P, PCBP2, DUS1L, ZFAND1, SLC25A35,
ZNF496, B3GNT3, C16orf89, AP4M1, SLC35D2, MTMR12, FBXO45, DNAJC7, MUCL3, PRPF40B, ERN2, TMEM171, TTL, EPN1, CD164, RTN4, APTR, DIP2B, JTB, HNRNPH2, GOLGA2P5, PARD6B, RBX1, CTDSP1, ZNF33B,
AUP1, TC2N, INPPL1, DYNC2I2, FRK, LTBP3, CYP4X1, LLGL2, EPN3, XBP1, SERP1, SLC25A36, MAN2B2, LIPH, ACSS1, HOMER2, PNPLA7, MPHOSPH6, ZNF384, TEX261, STK36, FNDC3A, PTPRK, TRIM28, CHRNA7
